Organism: Caenorhabditis elegans
Source: WormBase development annotations

Genes expressed at this stage: WBPaper00040986 (56):
elt-6 die-1 cdc-5L ceh-6 cep-1 C50F7.5 nhr-23 unc-130 ceh-16 dhhc-10 rad-54.L2 lsy-27 pal-1 nhr-69 attf-4 cnd-1 egl-5 nfyb-1 tps-2 pgp-3 fkh-4 ceh-41 alr-1 ttx-3 glp-1
rbm-26 saeg-2 dsl-1 ges-1 zip-8 ceh-21 lin-39 eor-1 sup-37 pha-4 tbx-8 nhr-68 F21D5.9 mab-5 mnm-2 egl-27 gadr-1 nhr-49 ama-1 R144.3 nhr-171 madf-10 ceh-43 elt-1 sdz-28
lin-26 swsn-7 moe-3 nhr-25 myrf-2 C25D7.10

Life stage: 425 min post first-cleavage Ce
The time period encompassing the 425th minute post first cleavage at 20 Centigrade with respect to Sulston's lineage tree.
Identifier: WBls:0000536
Parent terms: is a occurrent; is a C. elegans life stage occurring during 1.5-fold embryo; part of 1.5-fold embryo Ce
